Organism: Xenopus tropicalis
Source: Alliance of Genome Resources disease annotations
Evidence codes: IEA electronic annotation

Associated genes (4):
- gpr143l (G protein-coupled receptor 143 like): implicated via orthology, IEA based on GPR143 (Hsa), Gpr143 (Mmu)
- gpr143 (G protein-coupled receptor 143): implicated via orthology, IEA based on GPR143 (Hsa), Gpr143 (Mmu)
- tyr (tyrosinase): implicated via orthology, IEA based on TYR (Hsa)
- slc24a5 (solute carrier family 24 member 5): implicated via orthology, IEA based on Slc24a5 (Mmu)

Further genes annotated to more specific terms (1):
mitf

Disease: ocular albinism 1
An eye disease that is characterized by reduced pigmentation of the iris and the resulting impairment of visual acuity without significantly affecting the color of skin or hair and has material basis in mutation in the GPR143 gene that encodes segments of the melanosomes that stores melanin.
Identifier: DOID:0050633
Synonyms: Nettleship-Falls type ocular albinism; OA1; ocular albinism; Ocular Albinism Type 1; ocular albinism type I
Parent terms: is a Albinism
Child terms with annotated genes: ocular albinism with sensorineural deafness (1)
